# laminin-411 trimer

Organism: Macaca mulatta
Source: Gene Ontology annotations
Aspect: cellular component
Evidence codes: IEA electronic annotation

A laminin complex composed of alpha4, beta1 and gamma1 polypeptide chains.

Genes annotated directly (3):
- LAMA4 (laminin subunit alpha 4): part of, IEA
- LAMB1 (laminin subunit beta 1): part of, IEA
- LAMC1 (laminin subunit gamma 1): part of, IEA

Identifier: GO:0043257
Synonyms: laminin-411 complex; laminin-8 complex
Parent terms: is a laminin trimer
